Organism: Mus musculus
Source: MSigDB 2026.2.Mm, GO biological process

Members (21):
Tsr1, Utp23, Rps21, Rpp40, Utp20, Tbl3, Rcl1, Nop9, Pdcd11, Sde2, Nol9, Fcf1, Rrp9, Rpl37, Noc4l, Npm1, Utp18, Abt1, Kri1, Rrs1, Bop1

Gene set: GOBP_ENDONUCLEOLYTIC_CLEAVAGE_OF_TRICISTRONIC_RRNA_TRANSCRIPT_SSU_RRNA_5_8S_RRNA_LSU_RRNA
endonucleolytic cleavage of tricistronic rRNA transcript (SSU-rRNA, 5.8S rRNA, LSU-rRNA)
Exact source: GO:0000479
